Organism: Bos taurus
Source: Gene Ontology annotations
Aspect: molecular function
Evidence codes: IBA biological aspect of ancestor; IDA direct assay; IEA electronic annotation; IMP mutant phenotype

Genes annotated directly (5):
- GRIN2C (glutamate ionotropic receptor NMDA type subunit 2C): enables, IBA; IEA
- CHRNG (cholinergic receptor nicotinic gamma subunit): enables, IDA (occurs in neuromuscular junction) PMID:2423878; IMP (occurs in neuromuscular junction) PMID:2423878
- GABRA6 (gamma-aminobutyric acid type A receptor subunit alpha6): enables, IBA; IEA
- GRID2 (glutamate ionotropic receptor delta type subunit 2): enables, IBA; IEA
- CHRNE (cholinergic receptor nicotinic epsilon subunit): enables, IDA (occurs in neuromuscular junction) PMID:2423878; IMP (occurs in neuromuscular junction) PMID:2423878

Genes annotated directly: enables, IBA (14):
GABRG2 GRIN2D GABRA2 GRIK4 GABRA3 GABRA4 GRIN3A GRIN2B GABRA5 GABRA1 GABRG1 GRIA3 GRIA2 GRIN3B

Genes annotated directly: enables, IEA (6):
CHRNB4, CHRNB1, GLRA1, GRIK5, GLRB, CHRND

Further genes annotated to more specific terms (12):
- CHRNA10 (cholinergic receptor nicotinic alpha 10 subunit)
- CHRNA4 (cholinergic receptor nicotinic alpha 4 subunit)
- CHRNA6 (cholinergic receptor nicotinic alpha 6 subunit)
- CHRNA1 (cholinergic receptor nicotinic alpha 1 subunit)
- CHRNA2 (cholinergic receptor nicotinic alpha 2 subunit)
- CHRNA7 (cholinergic receptor, nicotinic, alpha 7)
- CHRNA3 (cholinergic receptor nicotinic alpha 3 subunit)
- CHRNA5 (cholinergic receptor nicotinic alpha 5 subunit)
- CHRNA9 (cholinergic receptor nicotinic alpha 9 subunit)
- CHRNB2 (cholinergic receptor nicotinic beta 2 subunit)
- CHRNB3 (cholinergic receptor nicotinic beta 3 subunit)
- LOC112441549 (neuronal acetylcholine receptor subunit alpha-10)

GO term: transmitter-gated monoatomic ion channel activity involved in regulation of postsynaptic membrane potential
Any transmitter-gated ion channel activity that is involved in regulation of postsynaptic membrane potential.
Identifier: GO:1904315
Parent terms: is a transmitter-gated monoatomic ion channel activity
Child terms with annotated genes: acetylcholine-gated monoatomic cation-selective channel activity (17)
